Organism: Saccharomyces cerevisiae S288C
Source: Alliance of Genome Resources disease annotations
Evidence codes: IEA electronic annotation

Associated genes (2):
- TOR1 (phosphatidylinositol kinase-related protein kinase TOR1): implicated via orthology, IEA based on Mtor (Rno)
- TOR2 (phosphatidylinositol kinase-related protein kinase TOR2): implicated via orthology, IEA based on Mtor (Rno)

Disease: crescentic glomerulonephritis
A syndrome of the kidney that is characterized by a rapid loss of renal function involving severe injury to the kidneys' glomeruli, with many of the glomeruli containing characteristic glomerular crescents (crescent-shaped scars).
Identifier: DOID:13139
Synonyms: RPGN
Parent terms: is a acute proliferative glomerulonephritis; is a syndrome; is a rapidly progressive glomerulonephritis
